Organism: Homo sapiens
Source: Rat Genome Database disease ontology annotations
Evidence codes: IAGP association of genotype and phenotype

Genes annotated directly (1):
- RIPK4 (receptor interacting serine/threonine kinase 4): IAGP from ClinVar; IAGP from OMIM; IAGP from ClinVar PMID:25741868; 1 more

Disease: Curly Hair-Ankyloblepharon-Nail Dysplasia Syndrome
Identifier: DOID:9008620
Synonyms: CHANDS; CHAND syndrome
Parent terms: is a syndrome; is a hair disease; is a eyelid disease; is a Malformed Nails
